# RP11-46B11.5

Organism: Homo sapiens
Source: miEAA, NPInter precursor

microRNAs (4):
hsa-mir-181c, hsa-mir-181d, hsa-mir-194-2, hsa-mir-411
